# auditory receptor cell

Organism: Danio rerio
Source: FishEnrichr library Phenotype GeneRIF Predicted zscore
Set type: genes predicted for the term from their co-expression with genes already linked to it

Genes (84):
- abrab (actin binding Rho activating protein b)
- adgra2 (adhesion G protein-coupled receptor A2)
- adgrg6 (adhesion G protein-coupled receptor G6)
- amotl2a (angiomotin like 2a)
- and1 (actinodin1)
- and2 (actinodin2)
- angptl2b (angiopoietin like 2b)
- asb11 (ankyrin repeat and SOCS box containing 11)
- boc (BOC cell adhesion associated, oncogene regulated)
- brd2a (bromodomain containing 2a)
- ccnd1 (cyclin D1)
- cdon (cell adhesion associated, oncogene regulated)
- col12a1b (collagen, type XII, alpha 1b)
- col18a1a (collagen type XVIII alpha 1 chain a)
- col1a1a (collagen, type I, alpha 1a)
- col1a1b (collagen, type I, alpha 1b)
- col4a5 (collagen type IV alpha 5 chain)
- col4a6 (collagen, type IV, alpha 6)
- cxcr4a (C-X-C motif chemokine receptor 4a)
- disp1 (dispatched RND transporter family member 1)
- dkc1 (dyskerin pseudouridine synthase 1)
- ephb4a (eph receptor B4a)
- ephb4b (eph receptor B4b)
- etv4 (ETS variant transcription factor 4)
- fbln1 (fibulin 1)
- fbn3 (fibrillin 3)
- fgfr1a (fibroblast growth factor receptor 1a)
- fgfr2 (fibroblast growth factor receptor 2)
- fgfrl1b (fibroblast growth factor receptor like 1b)
- fras1 (Fraser extracellular matrix complex subunit 1)
- frem1b (Fras1 related extracellular matrix 1b)
- fzd2 (frizzled class receptor 2)
- fzd7a (frizzled class receptor 7a)
- fzd7b (frizzled class receptor 7b)
- gli1 (GLI family zinc finger 1)
- gli2a (GLI family zinc finger 2a)
- gli2b (GLI family zinc finger 2b)
- gpc4 (glypican 4)
- hapln1a (hyaluronan and proteoglycan link protein 1a)
- hes1 (hes family bHLH transcription factor 1)
- hey1 (hes related family bHLH transcription factor with YRPW motif 1)
- hmcn2 (hemicentin 2)
- id1 (inhibitor of DNA binding 1, HLH protein)
- igf2bp1 (insulin like growth factor 2 mRNA binding protein 1)
- itgav (integrin subunit alpha V)
- itgb1a (integrin subunit beta 1a)
- jag1b (jagged canonical Notch ligand 1b)
- kremen1 (kringle containing transmembrane protein 1)
- lama5 (laminin subunit alpha 5)
- lamb1a (laminin subunit beta 1a)
- ldb2a (LIM domain binding 2a)
- lfng (LFNG O-fucosylpeptide 3-beta-N-acetylglucosaminyltransferase)
- meis1b (Meis homeobox 1 b)
- mmp11a (matrix metallopeptidase 11a)
- nipblb (NIPBL cohesin loading factor b)
- nog2 (noggin 2)
- notch3 (notch receptor 3)
- nr2e1 (nuclear receptor subfamily 2, group E, member 1)
- nr2f1a (nuclear receptor subfamily 2, group F, member 1a)
- ntn2 (netrin 2)
- pcdh18b (protocadherin 18b)
- pdgfra (platelet-derived growth factor receptor, alpha polypeptide)
- pdgfrb (platelet-derived growth factor receptor, beta polypeptide)
- pou5f3 (POU domain, class 5, transcription factor 3)
- prdm5 (PR domain containing 5)
- ptch1 (patched 1)
- ptch2 (patched 2)
- sfrp1a (secreted frizzled-related protein 1a)
- sfrp2 (secreted frizzled-related protein 2)
- smo (smoothened, frizzled class receptor)
- snai1b (snail family zinc finger 1b)
- sox11a (SRY-box transcription factor 11a)
- sox5 (SRY-box transcription factor 5)
- sox9a (SRY-box transcription factor 9a)
- stm (starmaker)
- tcf3a (transcription factor 3a)
- tfap2a (transcription factor AP-2 alpha)
- tfap2c (transcription factor AP-2 gamma (activating enhancer binding protein 2 gamma))
- thbs4b (thrombospondin 4b)
- twist3 (twist3)
- vap (vascular associated protein)
- vclb (vinculin b)
- wnt5b (wingless-type MMTV integration site family, member 5b)
- yap1 (Yes1 associated transcriptional regulator)
